hydroxymethyl- formyl- and related transferase activity
Homo sapiens, miEAA, miRPathDB GO Molecular function mature

microRNAs (3):
- hsa-miR-134-3p
- hsa-miR-6805-5p
- hsa-miR-7114-5p
